PDGF signaling pathway
Homo sapiens, PANTHER Pathway, Enrichment Map gene sets

Identifier: P00047

Genes (125):
PIK3C3, ELK1, VAV1, MAPK10, MAPK1, PIK3CD, PDGFA, SRF, JAK1, PIK3CB, EHF, MKNK1, GRAP, JAK3, MYCBP, MAPK7, CHUK, GAB1, ARAF, USF2, MAPKAPK2, MAPK8, ARHGAP26, RPS6KA5, STAT1,
PLCG1, ELP1, RASA1, FLI1, STAT3, AKT2, RPS6KB1, STAT4, MKNK2, PIK3R1, SOS1, ELF4, HRAS, RERG, ELF1, PIK3R5, RASA4B, ARHGAP15, NCK1, ARHGAP1, ETS1, PIK3R2, STAT6, NIN, ITPR1,
FEV, PIK3R3, PDPK1, RPS6KA3, SHC1, MAP2K2, RPS6KA2, MAPK3, ARHGAP42, FOS, RAF1, GAB2, ARHGAP10, STAT2, JUN, ARHGAP8, GSK3A, ELF2, GSK3B, MAPK6, IKBKB, ARHGAP4, PRKCA, MAP2K1, PDGFRL,
BRAF, ARHGAP6, ITPR3, VAV2, ELF5, RASA2, STAT5B, SOS2, STAT5A, ARHGAP12, GRAP2, GABPA, ARHGAP9, MYC, RPS6KB2, PKN2, PDGFB, JAK2, RPS6KA1, OPHN1, RPS6KA4, GRB2, NCK2, PLCG2, ARHGAP5,
SPDEF, PDGFRA, SHC3, PIK3CA, PIK3CG, SRGAP3, VAV3, ERF, SRGAP1, MAPK15, ETV3, MAP3K4, RPS6KC1, NINL, MAP3K2, ELK4, ELF3, ERG, RAB11B, NRAS, ITPR2, PDGFRB, SHC2, RPS6KA6, RASA4
